Oligoarthritis
Homo sapiens, Human Phenotype Ontology gene annotations

A type of arthritis that affects up to four joints in the first six months of disease.

Identifier: HP:0040313
Parent terms: is a Arthritis

Genes with this phenotype in their diseases (13):
- IL2RB (interleukin 2 receptor subunit beta): Rheumatoid factor-negative polyarticular juvenile idiopathic arthritis (ORPHA:85408, occasional); Oligoarticular juvenile idiopathic arthritis (ORPHA:85410, very frequent)
- IL2RA (interleukin 2 receptor subunit alpha): Rheumatoid factor-negative polyarticular juvenile idiopathic arthritis (ORPHA:85408, occasional); Oligoarticular juvenile idiopathic arthritis (ORPHA:85410, very frequent)
- ANKRD55 (ankyrin repeat domain 55): Rheumatoid factor-negative polyarticular juvenile idiopathic arthritis (ORPHA:85408, occasional); Oligoarticular juvenile idiopathic arthritis (ORPHA:85410, very frequent)
- IL36RN (interleukin 36 receptor antagonist): psoriasis 14, pustular (OMIM:614204, 3/30)
- PTPN2 (protein tyrosine phosphatase non-receptor type 2): Rheumatoid factor-negative polyarticular juvenile idiopathic arthritis (ORPHA:85408, occasional); Oligoarticular juvenile idiopathic arthritis (ORPHA:85410, very frequent)
- CD247 (CD247 molecule): Rheumatoid factor-negative polyarticular juvenile idiopathic arthritis (ORPHA:85408, occasional); Oligoarticular juvenile idiopathic arthritis (ORPHA:85410, very frequent)
- TNFRSF1A (TNF receptor superfamily member 1A): TNF receptor 1-associated periodic fever syndrome (OMIM:142680, 15/158)
- STAT4 (signal transducer and activator of transcription 4): Rheumatoid factor-negative polyarticular juvenile idiopathic arthritis (ORPHA:85408, occasional); Oligoarticular juvenile idiopathic arthritis (ORPHA:85410, very frequent)
- PTPN22 (protein tyrosine phosphatase non-receptor type 22): Rheumatoid factor-negative polyarticular juvenile idiopathic arthritis (ORPHA:85408, occasional); Oligoarticular juvenile idiopathic arthritis (ORPHA:85410, very frequent)
- MEFV (MEFV innate immunity regulator, pyrin): Sweet syndrome (ORPHA:3243, occasional)
- PTPN6 (protein tyrosine phosphatase non-receptor type 6): Sweet syndrome (ORPHA:3243, occasional)
- TOM1 (target of myb1 membrane trafficking protein): immunodeficiency 85 and autoimmunity (OMIM:619510, 1/2)
- HLA-B (major histocompatibility complex, class I, B): ankylosing spondylitis 1 (OMIM:106300)
